Relations of Homo sapiens NEB in MSigDB transcription factor motif sets, through Pathway Commons

NEB has its expression controlled by MEF2A; MYOD1; REPIN1; TAL1; TCF3; TCF4.